CD40 ligand deficiency
Xenopus tropicalis, Alliance of Genome Resources disease annotations

A combined T cell and B cell immunodeficiency that is a X-linked immunodeficiency with hyperimmunoglobulin M (XHIM) affecting isotype switching and is caused by the absence of CD40 ligand which is normally expressed on activated CD4+ T cells. Individuals with this mutation are unable to switch from IgM to IgG, IgA and IgE.

Identifier: DOID:0060022
Synonyms: HIGM1; HIGM1 syndrome; HIGM1 syndromes; HIGMX-1; hyper-IgM immunodeficiency syndrome, type 1; Hyper IgM Syndrome 1
Parent terms: is a X-linked recessive disease; is a hyperimmunoglobulin syndrome; is a combined T cell and B cell immunodeficiency
Child terms with annotated genes: ectodermal dysplasia and immunodeficiency 1 (1)
Evidence codes: IEA electronic annotation

Associated genes (1):
- cd40lg (CD40 ligand (TNF superfamily, member 5, hyper-IgM syndrome)): implicated via orthology, IEA based on CD40LG (Hsa)

Further genes annotated to more specific terms (1):
- ikbkg (inhibitor of nuclear factor kappa B kinase subunit gamma)
